GO term: negative regulation of matrix metallopeptidase secretion
Species: Bos taurus
Database: Gene Ontology annotations
Description: Any process that stops, prevents or reduces the frequency, rate or extent of matrix metallopeptidase secretion.
Identifier: GO:1904465
Synonyms: down regulation of matrix metallopeptidase secretion; down regulation of MMP secretion; down-regulation of matrix metallopeptidase secretion; down-regulation of MMP secretion; downregulation of matrix metallopeptidase secretion; downregulation of MMP secretion
Parent terms: is a negative regulation of protein secretion; is a regulation of matrix metallopeptidase secretion
Regulates: negatively regulates matrix metallopeptidase secretion
Aspect: biological process
Evidence codes: IEA electronic annotation

Genes annotated directly (1):
- CD200 (CD200 molecule): involved in, IEA
